protein acetyltransferase complex
Drosophila melanogaster, Gene Ontology annotations

A complex that catalyzes the transfer of an acetyl group to a protein acceptor molecule.

Identifier: GO:0031248
Parent terms: is a intracellular protein-containing complex; is a acetyltransferase complex
Child terms with annotated genes: histone acetyltransferase complex (76); N-terminal protein acetyltransferase complex (11)
Aspect: cellular component
Evidence codes: IPI physical interaction

Genes annotated directly (3):
- Naa15-16 (N(alpha)-acetyltransferase 15/16): part of, IPI with san PMID:14653991
- vnc (variable nurse cells): part of, IPI with san PMID:14653991
- san (separation anxiety): part of, IPI with vnc PMID:14653991; IPI with Naa15-16 PMID:14653991

Further genes annotated to more specific terms (84):
Act87E, Ada1-1, Ada1-2, Ada2a, Ada2b, Ada3, Atac1, Atac2, Atac3, Atxn7, Bap55, Br140, Brd8, CG10931, CG12316, CG15160, CG1894, CG2652, CG31730, chif, chm, Chrac-14, D12, dgt1, DMAP1,
dom, E(Pc), e(y)2, e(y)2b, Eaf6, ear, enok, Gas41, Gcn5, Hcf, Ing3, Ing5, lncRNA:roX1, lncRNA:roX2, MBD-R2, mia, mle, Mocs2B, mof, MRG15, MrgBP, msl-1, msl-2, msl-3, Naa20A,
Naa20B, Naa30A, Naa30B, Naa35, NC2beta, nej, Nipped-A, not, nsl1, pont, psidin, Rcd1, Rcd5, rept, Saf6, Sbat, Sbf, Sf3b3, Sf3b5, Sgf11, Sgf29, Spt20, Spt3, Spt7, Taf10,
Taf10b, Taf12, Taf6, Taf9, Tip60, trx, wda, wds, YL-1
